TG(18:4(6Z,9Z,12Z,15Z)/24:0/22:6(4Z,7Z,10Z,13Z,16Z,19Z))
Homo sapiens, Harmonizome dataset HMDB Metabolites of Enzymes

Link: http://www.hmdb.ca/metabolites/HMDB55397
Set type: metabolite
Association: protein-metabolite associations by manual literature curation
Measurement: association by literature curation

Genes (34):
- APOA1 (apolipoprotein A1)
- APOA4 (apolipoprotein A4)
- APOA5 (apolipoprotein A5)
- APOB (apolipoprotein B)
- APOC3 (apolipoprotein C3)
- APOE (apolipoprotein E)
- CD36 (CD36 molecule (CD36 blood group))
- CEL (carboxyl ester lipase)
- CES1 (carboxylesterase 1)
- CETP (cholesteryl ester transfer protein)
- CPT1A (carnitine palmitoyltransferase 1A)
- CPT1B (carnitine palmitoyltransferase 1B)
- CPT2 (carnitine palmitoyltransferase 2)
- DGAT1 (diacylglycerol O-acyltransferase 1)
- DGAT2 (diacylglycerol O-acyltransferase 2)
- LIPA (lipase A, lysosomal acid type)
- LIPC (lipase C, hepatic type)
- LIPE (lipase E, hormone sensitive type)
- LIPF (lipase F, gastric type)
- LIPG (lipase G, endothelial type)
- LPL (lipoprotein lipase)
- MGLL (monoglyceride lipase)
- MOGAT1 (monoacylglycerol O-acyltransferase 1)
- MOGAT2 (monoacylglycerol O-acyltransferase 2)
- MOGAT3 (monoacylglycerol O-acyltransferase 3)
- MTTP (microsomal triglyceride transfer protein)
- P4HB (prolyl 4-hydroxylase subunit beta)
- PLB1 (phospholipase B1)
- PNLIP (pancreatic lipase)
- PNLIPRP1 (pancreatic lipase related protein 1)
- PNLIPRP2 (pancreatic lipase related protein 2 (gene/pseudogene))
- PNPLA3 (patatin like domain 3, 1-acylglycerol-3-phosphate O-acyltransferase)
- PNPLA4 (patatin like domain 4, phospholipase and triacylglycerol lipase)
- SLC27A1 (solute carrier family 27 member 1)
